L-histidine transport
Mus musculus, Gene Ontology annotations

The directed movement of a L-histidine into, out of or within a cell, or between cells, by means of some agent such as a transporter or pore.

Identifier: GO:1902024
Parent terms: is a aromatic amino acid transport; is a basic amino acid transport; is a L-amino acid transport
Child terms with annotated genes: L-histidine transmembrane export from vacuole (1)
Aspect: biological process
Evidence codes: IEA electronic annotation; ISO sequence orthology; ISS sequence or structural similarity

Genes annotated directly (3):
- Slc3a2 (solute carrier family 3 (activators of dibasic and neutral amino acid transport), member 2): involved in, ISO; IEA
- Slc7a5 (solute carrier family 7 (cationic amino acid transporter, y+ system), member 5): involved in, IEA; ISO
- Slc38a3 (solute carrier family 38, member 3): involved in, ISS; ISO; IEA

Further genes annotated to more specific terms (1):
- Slc15a4 (solute carrier family 15, member 4)
